microRNA set: positive regulation of multicellular organism growth
Species: Mus musculus
Database: miEAA, miRPathDB GO Biological process mature

microRNAs (1):
mmu-miR-211-5p
